Organism: Saccharomyces cerevisiae S288C
Source: Alliance of Genome Resources disease annotations
Evidence codes: IEA electronic annotation

Associated genes (1):
- SST2 (GTPase-activating protein SST2): marker via orthology, IEA based on Rgs2 (Rno), Rgs4 (Rno)

Further genes annotated to more specific terms (80):
ACT1 BI2 BI3 BI4 CAK1 CDC21 CDC28 CDC5 COB CTA1 CTT1 CYC8 DUN1 ENO1 ENO2 ERR1 ERR2 ERR3 EST2 GIS1 GLR1 GTT2 HEM3 HNT2 HOG1
HSH155 HXK1 HXK2 IMA1 IMA2 IMA3 IMA4 IMA5 IPL1 JHD2 MAL12 MAL32 MET12 MET13 MGT1 MHT1 MIH1 MLH1 MRE11 MSH2 MSH6 MUP1 MUP3 NGK1 NNF1
NPL3 OLI1 PHB1 PKC1 PMS1 RAD3 RAS1 RHO1 RNR2 RNR4 RPH1 SCH9 SMF1 SMF2 SMF3 SOD1 SOD2 SSA1 SSA2 SSA3 SSA4 TDA1 TEP1 TOP2 TOR1
TOR2 UBC9 YNK1 YVC1 ZNG1

Disease: bladder disease
A urinary system disease that is located in the bladder.
Identifier: DOID:365
Synonyms: bladder diseases; urinary bladder disease; urinary bladder diseases
Parent terms: is a urinary system disease
Child terms with annotated genes: overactive bladder syndrome (1); bladder neck obstruction (1); cystitis (10); female stress incontinence (1); Urinary Bladder Neoplasm (62); cystinuria (9); vesicoureteral reflux (5)
